# hepatic angiomyolipoma

Organism: Homo sapiens
Source: Alliance of Genome Resources disease annotations
Evidence codes: IAGP association of genotype and phenotype; IEA electronic annotation

Associated genes (1):
- TSC2 (TSC complex subunit 2): implicated, IAGP PMID:22251200; IAGP PMID:29512829 | implicated via orthology, IEA based on Tsc2 (Rno)

Identifier: DOID:3317
Parent terms: is a angiomyolipoma; is a liver benign neoplasm
